GO term: synaptic receptor adaptor activity
Species: Danio rerio
Database: Gene Ontology annotations
Description: The binding activity of a molecule that provides a physical support bridging a synaptic signaling receptor and a downstream signaling molecule.
Identifier: GO:0030160
Parent terms: is a signaling receptor complex adaptor activity
Aspect: molecular function
Evidence codes: IBA biological aspect of ancestor

Genes annotated directly (2):
- shank2b (SH3 and multiple ankyrin repeat domains 2b): enables, IBA
- shank3b (SH3 and multiple ankyrin repeat domains 3b): enables, IBA
